Gene set: cacna2d2
Organism: Homo sapiens
Source: Harmonizome dataset GeneRIF Biological Term Annotations
Set type: biological term
Association: gene-biological term associations from literature-supported statements describing functions of genes
Measurement: association by literature curation
calcium channel, voltage-dependent, alpha 2/delta subunit 2. Calcium channels mediate the entry of calcium ions into the cell upon membrane polarization. This gene encodes the alpha-2/delta subunit of the voltage-dependent calcium channel complex. The complex consists of the main channel-forming subunit alpha-1, and auxiliary subunits alpha-2/delta, beta, and gamma. The auxiliary subunits function in the assembly and membrane localization of the complex, and modulate calcium currents and channel activation/inactivation kinetics. The subunit encoded by this gene undergoes post-translational cleavage to yield the extracellular alpha2 peptide and a membrane-anchored delta polypeptide. This subunit is a receptor for the antiepileptic drug, gabapentin. Mutations in this gene are associated with early infantile epileptic encephalopathy. Single nucleotide polymorphisms in this gene are correlated with increased sensitivity to opioid drugs. Alternative splicing results in multiple transcript variants encoding different isoforms. [provided by RefSeq, Mar 2014] (NCBI Entrez Gene Database, 9254)

Genes (4):
- CACNA2D2 (calcium voltage-gated channel auxiliary subunit alpha2delta 2)
- OPRM1 (opioid receptor mu 1)
- ABCB1 (ATP binding cassette subfamily B member 1)
- POMC (proopiomelanocortin)
